Renal Hypouricemia 2
Rattus norvegicus, Rat Genome Database disease ontology annotations

Identifier: DOID:9007721
Synonyms: RHUC2; SLC2A9-RELATED CONDITION
Parent terms: is a Renal Hypouricemia
Evidence codes: ISO sequence orthology

Genes annotated directly (1):
- Slc2a9 (solute carrier family 2 member 9): ISO from CTD; ISO from OMIM; ISO from ClinVar PMID:19026395
